Organism: Homo sapiens
Source: miEAA, miRWalk GO mature

microRNAs (4):
hsa-miR-26b-5p, hsa-miR-222-3p, hsa-miR-92b-3p, hsa-miR-92a-3p

microRNA set: GO0060081 membrane hyperpolarization
